Gene list: CDK2
Organism: Homo sapiens
Source: Harmonizome dataset Hub Proteins Protein-Protein Interactions
Set type: hub protein
Association: protein-hub protein associations from aggregated protein-protein interaction data
Measurement: association by data aggregation
cyclin-dependent kinase 2. This gene encodes a member of a family of serine/threonine protein kinases that participate in cell cycle regulation. The encoded protein is the catalytic subunit of the cyclin-dependent protein kinase complex, which regulates progression through the cell cycle. Activity of this protein is especially critical during the G1 to S phase transition. This protein associates with and regulated by other subunits of the complex including cyclin A or E, CDK inhibitor p21Cip1 (CDKN1A), and p27Kip1 (CDKN1B). Alternative splicing results in multiple transcript variants. [provided by RefSeq, Mar 2014] (NCBI Entrez Gene Database, 1017)
Link: http://www.ncbi.nlm.nih.gov/gene/1017

Genes (664):
AAK1, AARS2, ABL1, ABLIM1, ABLIM2, ACLY, ADAM17, ADCY9, ADD1, ADD2, ADD3, AFAP1, AFDN, AFF1, AFF4, AHNAK, AKAP1, AKIRIN2, AKT1, AKT1S1, ALDH5A1, AMOT, AMPH, ANAPC1, ANK1,
ANK2, ANKLE2, ANKRD17, AP2A1, APC, API5, ARHGAP12, ARHGAP19, ARHGAP33, ARID1A, ARID4A, ARID4B, ATF2, ATIC, ATN1, ATRIP, ATRX, ATXN2L, ATXN7, AXIN1, BACC1, BAG6, BAP1, BARD1, BAZ2A,
BCCIP, BCL2, BCL2L11, BCL7C, BCL9, BCLAF1, BCR, BIN1, BIRC5, BOD1L1, BRCA1, BRCA2, BRD2, BRD3, BRD4, BRIP1, BSN, BTG1, C1orf198, C9orf40, CABLES1, CACNA1E, CALD1, CAMK2D, CAMK2G,
CAMSAP1, CASKIN1, CASP4, CASP9, CAST, CBLC, CC2D1A, CCDC6, CCN3, CCNA1, CCNA2, CCNB1, CCNB2, CCNB3, CCND1, CCND2, CCNE1, CCNE2, CCNH, CCNK, CCNL1, CCP110, CDC25A, CDC25B, CDC25C,
CDC27, CDC37, CDC5L, CDC6, CDC7, CDK11A, CDK12, CDK13, CDK15, CDK16, CDK2, CDK20, CDK2AP1, CDK3, CDK6, CDK7, CDKN1A, CDKN1B, CDKN2D, CDKN3, CDT1, CDX2, CEBPA, CEBPB, CENPE,
CENPF, CENPV, CEP43, CHAF1A, CHAF1B, CHD3, CHD4, CHD7, CHEK1, CHEK2, CIC, CKS1B, CLASP2, CLASRP, CNKSR2, CNOT12, CNOT7, CNTN2, COBL, COIL, CREBBP, CRMP1, CRTC2, CRYAB, CSNK2A1,
CTDP1, CTNNB1, CTTN, CTTNBP2NL, CUL1, CUL4B, DAB2, DAXX, DBNL, DCLK1, DCX, DDIT3, DDX20, DDX3X, DDX42, DEAF1, DES, DHX38, DIAPH3, DLG1, DLG2, DLGAP1, DLGAP2, DLGAP5, DMAP1,
DMTN, DNM1, DNM1L, DNM2, DPF2, DPYSL3, DTL, DUT, DYNC1LI1, DYNC1LI2, E2F1, E2F5, EEF2, EFHD2, EGFR, EHBP1, EIF2A, EIF2B5, EIF3B, EIF3C, EIF4A3, EIF4B, EIF4ENIF1, EIF4G1, EIF4G2,
EIF5B, EIPR1, ELAVL1, ELF4, ELK1, ELK3, EML3, EP300, EPB41, EPB41L1, EPB41L3, ERAL1, ERCC5, ERVW-4, ESR1, ETS2, EYA3, EZH2, FABP5, FAM168B, FBL, FBXO4, FEN1, FMN2, FNBP4,
FOS, FOSL2, FOXC1, FOXK2, FOXM1, FOXO1, FYN, FZR1, GATAD2A, GATAD2B, GFPT1, GIGYF2, GJC2, GMPS, GORASP2, GOT2, GRK2, GSE1, GSTK1, GSTM2, GTF2F1, GTF2I, GTF3C1, GYS1, H1-1,
H1-10, H1-3, H1-4, H1-5, HBP1, HDAC6, HELZ2, HIRA, HIRIP3, HMGA1, HMGN5, HNRNPD, HNRNPH1, HNRNPH2, HNRNPK, HNRNPUL1, HSF1, ID2, ID3, IFI16, IGF2BP1, IKBKG, ILF3, ILRUN, IMPDH2,
INCA1, INO80E, IREB2, IRF2BPL, IRS1, IRS2, ITGB3BP, JADE3, JPH1, JPT2, JUN, KANSL1, KDM2A, KDM5A, KDM5C, KDM6A, KHDRBS1, KIF11, KIF22, KMT2A, LARP1, LBR, LIG1, LIG3, LMNA,
LMNB1, LMNB2, LMO7, LRCH3, LRWD1, LYN, MACF1, MAD1L1, MAP1A, MAP1B, MAP1S, MAP2, MAP3K11, MAP4, MAP4K1, MAPK1, MAPK12, MAPK3, MAPK4, MAPK8IP1, MAPKAPK2, MAPT, MARCKS, MARCKSL1, MARK1,
MBP, MCL1, MCM2, MCM3, MCM3AP, MCM4, MCM7, MDC1, MDM2, MECP2, MED1, MEF2D, MGMT, MICALL1, MITF, MKI67, MKNK2, MLF2, MNDA, MOBP, MRPS18B, MRTFA, MS4A3, MSH6, MSL3,
MSN, MTA1, MTA2, MTHFD1, MTHFD1L, MYB, MYBL2, MYC, MYCN, MYH8, MYOD1, NAA25, NCAM1, NCAPH, NCF1, NCK2, NCOA1, NCOR1, NDE1, NDEL1, NEDD8, NEFH, NELFA, NELFCD, NES,
NEUROD1, NFATC2, NFATC3, NFIC, NFKB2, NFYA, NOB1, NOLC1, NOSIP, NOTCH2, NPAT, NPDC1, NPM1, NR1D1, NR1I2, NSUN5, NUCKS1, NUCLEOLIN, NUDC, NUFIP2, NUMA1, NUP107, NUP133, NUP153, NUP98,
OGT, ORC1, ORC2, PABIR1, PABPC1, PAICS, PAK1, PALM, PARP10, PAXBP1, PBRM1, PCBP1, PCED1A, PCIF1, PCLO, PCM1, PCNA, PCYT1A, PCYT1B, PDS5B, PEBP1, PELP1, PEPD, PGR, PHF21A,
PHF6, PIN1, PKP4, PLA2G4A, PLCB1, PLEC, POLA1, POLD1, POLD2, POLL, POLR2A, POP1, POU2F1, PPARA, PPARGC1A, PPFIA1, PPIG, PPM1B, PPP1CA, PPP1CB, PPP1CC, PPP1R12C, PPP1R1B, PPP1R35, PPP2CA,
PRC1, PRICKLE3, PRKAR1A, PRKCB, PRKCH, PRP4K, PRPF3, PRPF31, PRRC2A, PSEN1, PSMA5, PSMD1, PTHLH, PTMA, PTP4A3, PTPN2, PTPN6, PTTG1, PUM2, PYCR1, PYCR2, QTRT1, RAD18, RADIL, RALY,
RANBP2, RANGAP1, RAP1GAP, RAPGEF6, RAPH1, RAVER1, RB1, RBBP6, RBBP8, RBL1, RBL2, RBM14, RBM27, RBM39, RBM4, RBMX, RCAN1, REL, REST, RFC1, RIMS1, RNMT, RPA2, RPAP1, RPL11,
RPL12, RPS16, RPS27, RPS27L, RPS3, RPS6KA1, RPS6KA4, RPS6KB1, RPTOR, RRBP1, RREB1, RRM2, RRN3, RUNX1, RXRA, S100A8, SAMHD1, SAP30, SART1, SCAF4, SCML2, SEC24B, SETDB1, SF1, SF3B1,
SFN, SGK1, SH3KBP1, SHANK2, SIN3A, SIPA1, SIRT2, SIT1, SKP2, SLAIN2, SLBP, SLC20A1, SLC2A4, SLC9A1, SLCO4A1, SMAD2, SMAD3, SMAD4, SMARCA5, SMARCAD1, SMARCC1, SMC4, SNAPIN, SNPH, SNRNP70,
SNW1, SORBS3, SORT1, SOS1, SOX11, SOX4, SP1, SPAG9, SPDL1, SPDYA, SPTBN1, SQSTM1, SRC, SRRM1, SRRM2, SRRT, SRSF11, SRSF2, SRSF6, SRSF7, SRSF9, SSH1, STAT3, STAT5B, STMN1,
STMN2, STX7, STXBP1, SUDS3, SUPT5H, SUPT6H, SYAP1, SYN1, SYNPO, TACC3, TAGLN2, TAL2, TANC1, TBCA, TBCE, TCF3, TCOF1, TERF2, TERF2IP, TFAM, TFAP4, TFCP2, TH, THRAP3, TJP2,
TK1, TKT, TLE3, TLK1, TLK2, TOPBP1, TOPORS, TOR1AIP1, TP53, TP53BP1, TP63, TP73, TPD52L2, TPPP, TPR, TPX2, TRA2B, TSC1, TSC22D1, TSLIG2, TSPYL2, TSR1, TUBG1, U2SURP, UBE2A,
UBE2E3, UBE2M, UBE2O, UBE4B, UBQLN2, UBTF, UBXN1, UHRF2, UNG, USP16, USP24, USP5, USP6NL, VHL, VIM, VIPAS39, WEE1, WRAP73, WTAP, XPO6, XRCC1, XRCC6, XRN2, YBX3, YTHDC1,
ZBTB16, ZC3H11A, ZC3H18, ZC3HAV1, ZC3HC1, ZFP36, ZHX1, ZHX3, ZMYM2, ZMYM3, ZMYND8, ZNF217, ZNF609, ZYX
